dental caries
Drosophila melanogaster, Alliance of Genome Resources disease annotations

A teeth hard tissue disease that is characterized by damage to a tooth that can happen when decay-causing bacteria in your mouth make acids that attack the tooth’s surface, or enamel.

Identifier: DOID:216
Synonyms: carious dentin; Dental caries extending into pulp; Dental caries of smooth surface; Dental caries pit and fissure; Dental Decay; Dental White Spot
Parent terms: is a bacterial infectious disease; is a teeth hard tissue disease; is a Tooth Demineralization
Evidence codes: IEA electronic annotation

Associated genes (1):
- CG14073 (uncharacterized protein): implicated via orthology, IEA based on BCOR (Hsa)
